Disease: multiple mitochondrial dysfunctions syndrome 5
Species: Homo sapiens
Database: Rat Genome Database disease ontology annotations
Description: A multiple mitochondrial dysfunctions syndrome that is characterized by progressive neurologic deterioration beginning in early infancy, with affected individuals having no psychomotor development and early-onset seizures with neurologic decline and spasticity, and has material basis in autosomal recessive inheritance of homozygous mutation in the iron-sulfur cluster assembly 1 gene on chromosome 9q21.
Identifier: DOID:0080274
Synonyms: MMDS5
Parent terms: is a autosomal recessive disease; is a multiple mitochondrial dysfunctions syndrome
Evidence codes: IAGP association of genotype and phenotype

Genes annotated directly (1):
- ISCA1 (iron-sulfur cluster assembly 1): IAGP from OMIM; IAGP from ClinVar PMID:25741868; IAGP from ClinVar PMID:30113620
